Set: abnormal iridocorneal angle
Species: Mus musculus (genes given as human orthologs)
Database: Harmonizome dataset MPO Gene-Phenotype Associations
Description: any structural anomaly of the acute angle occurring between the iris and the cornea at the periphery of the anterior chamber of the eye (Mammalian Phenotype Ontology, MP_0004221)
Link: http://www.informatics.jax.org/searches/Phat.cgi?id=MP:0004221
Set type: phenotype
Association: gene-phenotype associations from phenotyping studies of knockout mice
Measurement: association by various assays depending on phenotype

Genes (19):
- FOXE3 (forkhead box E3)
- LMX1B (LIM homeobox transcription factor 1 beta)
- ZEB1 (zinc finger E-box binding homeobox 1)
- VAV2 (vav guanine nucleotide exchange factor 2)
- PRSS56 (serine protease 56)
- CPAP (centrosome assembly and centriole elongation protein)
- CYP1B1 (cytochrome P450 family 1 subfamily B member 1)
- FOXF2 (forkhead box F2)
- FOXC1 (forkhead box C1)
- TCF7L1 (transcription factor 7 like 1)
- SPNS2 (SPNS lysolipid transporter 2, sphingosine-1-phosphate)
- LYST (lysosomal trafficking regulator)
- BMP4 (bone morphogenetic protein 4)
- PXDN (peroxidasin)
- LGR4 (leucine rich repeat containing G protein-coupled receptor 4)
- ADAM17 (ADAM metallopeptidase domain 17)
- KERA (keratocan)
- PAX6 (paired box 6)
- FOXC2 (forkhead box C2)
